regulation of translational fidelity
Xenopus tropicalis, Gene Ontology annotations

Any process that modulates the ability of the translational apparatus to interpret the genetic code.

Identifier: GO:0006450
Synonyms: regulation of translational accuracy
Parent terms: is a regulation of biological quality
Aspect: biological process
Evidence codes: IBA biological aspect of ancestor; IEA electronic annotation

Genes annotated directly (2):
- dnajc2 (DnaJ heat shock protein family (Hsp40) member C2): acts upstream of or within, IEA
- gatc (glutamyl-tRNA(Gln) amidotransferase, subunit C): acts upstream of or within, IEA

Genes annotated directly: involved in, IBA (6):
- aarsd1 (alanyl-tRNA synthetase domain containing 1)
- LOC100497952 (threonylcarbamoyl-AMP synthase)
- LOC100498107 (uncharacterized LOC100498107)
- LOC108648340
- satpa (succinate-acetate transporter protein gene a)
- yrdc (yrdC N6-threonylcarbamoyltransferase domain containing)
